age related macular degeneration 11
Mus musculus, Alliance of Genome Resources disease annotations

An age related macular degeneration conferred by variation in the CST3 gene on chromosome 20p11.

Identifier: DOID:0110023
Synonyms: ARMD11
Parent terms: is a age related macular degeneration
Evidence codes: IEA electronic annotation

Associated genes (1):
- Cst3 (cystatin C): implicated via orthology, IEA based on CST3 (Hsa)
